Organism: Mus musculus
Source: Alliance of Genome Resources disease annotations
Evidence codes: IEA electronic annotation; TAS traceable author statement

Associated genes (1):
- Polh (polymerase (DNA directed), eta (RAD 30 related)): implicated, TAS (Polh<tm1.1Rak>) PMID:16397220; TAS (Polh<tm1Fmh>) PMID:15939880; TAS (Polh<tm1Crey>) PMID:15824086 | implicated via orthology, IEA based on POLH (Hsa)

Disease: xeroderma pigmentosum variant type
A xeroderma pigmentosum characterized by normal DNA excision repair, but defective postreplication repair that has material basis in mutations in the POLH gene on chromosome 6p21.1.
Identifier: DOID:0110847
Synonyms: Photosensitivity with defective DNA synthesis; Xeroderma pigmentosum with normal DNA repair rates; XPV
Parent terms: is a xeroderma pigmentosum
